Transcription factor: PPARG (peroxisome proliferator activated receptor gamma)
Species: Homo sapiens
Database: ChEA3 tissue library, skin
Content: genes co-expressed with the factor in samples of this tissue

Co-expressed genes (300):
GPM6BP1, GPM6BP2, SLC26A4, ALG14, OLAH, MS4A10, RPS2P45, LLNLF-187D8.1, MOGAT2, CDKL1, RP11-160K17.1, CRB1, RP11-539D10.1, HNF1B, MIR9-1HG, NIFKP4, PDE11A, PCDHB1, PGBD4, MTND3P17, ANKS4B, OFD1P13Y, PPIL6, RP11-932O9.3, FAM110D,
TBR1, THRSP, CAMK2B, CNR2, OPRK1, ADRB1, SYT12, AC008984.5, CNDP1, U2AF1L4, ZNF66, ABC7-42418200C9.1, AFMID, SUZ12P1, RHD, ACADM, RP11-628J14.1, MYO3B, VN1R104P, USP9YP30, RSRC1, SLC25A48, CD3G, TRIM72, RP11-56L13.6,
HTATSF1P1, USP9YP31, RP11-480G7.3, CDY14P, CDY23P, TF, RP11-451G4.2, SNRPGP16, NOX4, DAW1, MTHFD2P1, GCM1, AC009892.2, RP11-483E23.10, RP5-837O21.8, RP11-269M20.2, USP9YP6, ZNF736P2Y, CELF5, YWHAEP2, TSPY16P, GBP1P1, RP11-548K12.11, RP4-608O15.4, RP11-183E24.1,
RBMY1KP, RP11-473E1.1, RP11-536C10.15, SCUBE1, MRPS5P3, RP1-81D8.6, WI2-2221J1.1, AC137675.1, PEAK3, USP9YP12, TRIM60P11Y, RP11-284H12.1, RP11-483E23.5, USP9YP35, TUBB4BP4, AC010154.2, RP11-363E6.1, AC017019.1, CYP3A137P, RFPL4AP7, FADS1, RP11-5K16.3, RP11-27G13.5, RP11-109F19.1, IGHVIII-5-1,
AL645922.1, CR753845.1, RAB9AP5, CTD-2127O16.2, USP9YP33, PNPLA4P1, AC091493.1, FITM2, RP5-1114G22.1, RP11-507A3.1, AL133475.1, PLIN2, AC005176.3, RP11-1118M6.2, TSPY14P, GPR35, RP11-76H14.5, ST6GALNAC2P1, GU182353.5, RP4-775C13.2, USP9YP16, DBET, MRPS18BP1, ELOCP10, ELOCP34,
RP11-82O2.2, RP1-37N7.7, AC005042.1, AC006499.9, AC008622.1, AC009121.1, AC011380.1, AC012363.1, AC016734.1, AC018902.1, AC022210.1, AC026449.1, AC055866.1, AC063956.1, AC063956.2, AC069499.1, AC073130.2, AC104581.1, AC105009.1, AL138751.1, AL158839.1, AL162426.1, AL356135.1, AP001888.1, CH17-184J24.2,
CH17-184J24.3, CH17-184J24.4, CH17-220P3.1, CH17-220P3.2, CH17-220P3.3, CR759815.1, CR847794.1, CT476828.15, CT476828.7, CT476828.8, GU182339.6, GU182343.5, GU182351.11, GU182354.3, GU182354.5, GU182358.3, IGHD1-1, IGHD1-14, IGHD1-20, IGHD1-26, IGHD1-7, IGHD1OR15-1A, IGHD1OR15-1B, IGHD2-21, IGHD4-11,
IGHD4-17, IGHD4-23, IGHD4-4, IGHD4OR15-4A, IGHD4OR15-4B, IGHD5-12, IGHD5-18, IGHD5-24, IGHD5-5, IGHD5OR15-5A, IGHD5OR15-5B, IGHD6-13, IGHD6-19, IGHD6-25, IGHD6-6, IGHD7-27, IGHV1OR16-2, IGHVIII-22-2, REXO1L10P, RP1-66C13.2, RP11-145M9.2, RP11-147B8.3, RP11-157B13.10, RP11-23E10.5, RP11-324E6.8,
RP11-32B5.4, RP11-483E23.12, RP11-536P16.11, RP6-166C19.17, RP6-166C19.18, RP6-166C19.20, RP6-166C19.23, SPDYE13, TRBD1, TRDD1, TRDD2, TRDD3, USP9YP24, VN1R105P, WI2-1043J20.1, XXBAC-BCX105G6.11, IGHVIII-26-1, IGHVII-67-1, RP11-395E19.5, RP11-1437A8.2, GS1-466O4.3, NMTRS-TGA3-1, AC010518.3, CTD-2057D4.2, RP11-529J17.5,
RP11-309H21.4, TRIM60P10Y, MIA2, RP11-598G2.1, RP11-468N14.8, RP11-44I10.5, REXO1L9P, IGHD3OR15-3A, IGHD3OR15-3B, RPS3AP46, RP11-586K12.5, KRTAP9-10P, CTD-3216D2.4, AL049872.1, RP11-536C10.22, DNAJC19P2, RP4-655C5.7, AC008641.1, AC006445.1, OR2AQ1P, AC010518.2, GNG5P1, GU182352.6, RP11-413N13.1, TSPY23P,
ELOCP12, ELOCP6, ELOCP14, ELOCP7, CFAP157, IGHVIII-67-2, IGHVIII-67-3, IGLV3-31, RP11-726G23.8, IGHVII-53-1, IGLVVII-41-1, SLC25A1P2, C9orf78, AC126407.1, GU182338.2, AC006160.8, KRTAP19-11P, GS1-388B5.8, RP11-272G22.1, RP11-463J7.1, RP11-373F14.1, KRT18P53, NUP210P2, IGHVIII-47-1, RP11-144A16.5,
RP11-373F14.2, LL22NC03-102D1.16, RP11-147B8.2, RP11-651H2.1, ELOCP9, GU182343.7, AC097463.2, UBDP1, IGLVI-42, AC098784.1, AL135842.1, RP11-475F14.1, ZNF333, IGHV3-50, RP5-998N21.3, BROX, CH17-223I5.10, IGKV3OR2-5, RP11-429G17.2, MMACHC, RP11-317O24.3, RP11-14J16.1, AC137527.2, RP11-346K17.3, USP9YP18
